# central nervous system cancer

Organism: Caenorhabditis elegans
Source: Alliance of Genome Resources disease annotations
Evidence codes: IEA electronic annotation

A nervous system cancer that is located in the central nervous system.

Associated genes (4):
- glp-1 (glp-1/Notch intracellular domain): implicated via orthology, IEA based on N (Dme)
- lin-12 (lin-12/Notch intracellular domain): implicated via orthology, IEA based on N (Dme)
- lin-22 (Helix-loop-helix protein lin-22): implicated via orthology, IEA based on E(spl)m8-HLH (Dme), E(spl)mγ-HLH (Dme), dpn (Dme)
- snai-1 (C2H2-type domain-containing protein): implicated via orthology, IEA based on wor (Dme)

Further genes annotated to more specific terms (294):
aap-1, aat-1, aat-2, aat-3, age-1, ags-3, agt-1, aipr-1, air-1, akt-1, akt-2, amx-1, apr-1, arr-1, arx-1, aspm-1, atg-7, bec-1, ben-1, bir-1, bir-2, C05C9.1, C06E8.5, C27A7.3, C54G4.4,
C55C3.1, cav-1, cdh-8, cdk-4, cdk-5, cec-1, ced-3, ced-9, ceh-17, ceh-30, ceh-31, chaf-1, chaf-2, chil-11, chil-13, chil-15, chil-17, chil-18, chil-2, chil-23, chil-24, chil-8, chk-2, chkr-2, cht-1,
cki-1, cki-2, ckk-1, coh-1, cpb-3, cpr-1, cpr-2, cpr-3, cpr-4, cpr-5, cpr-6, cpr-8, cpr-9, cyd-1, cyp-23A1, cyp-33A1, cyp-33B1, cyp-33C1, cyp-33C11, cyp-33C12, cyp-33C2, cyp-33C3, cyp-33C4, cyp-33C5, cyp-33C6,
cyp-33C7, cyp-33C8, cyp-33C9, cyp-33D1, cyp-33D3, cyp-33E1, cyp-33E2, cyp-34A1, cyp-34A10, cyp-34A2, cyp-34A5, cyp-34A6, cyp-34A7, cyp-34A8, cyp-34A9, cyp-35A1, cyp-35A2, cyp-35A3, cyp-35A4, cyp-35A5, cyp-35B1, cyp-35B2, cyp-35B3, cyp-35C1, cyp-35D1,
cyp-36A1, dach-1, daf-18, daf-2, daf-41, dat-1, dbl-1, ddr-2, del-1, del-4, dep-1, dlg-1, eef-2, efl-1, egl-13, egl-15, egl-21, egl-36, egl-46, elpc-1, enpp-1, ensh-1, ercc-1, F01G10.10, F11E6.8,
F32H5.1, F46A8.3, F49F1.11, F56A4.3, F56A4.4, F59F5.3, frh-1, frm-1, fubl-1, fubl-2, fubl-3, fubl-4, gfl-1, gldi-7, gpd-1, gpd-2, gpd-3, gpd-4, grk-2, gsa-1, gst-1, gst-10, gst-23, gst-25, gst-41,
hda-2, hif-1, his-71, his-72, hmg-1.2, hmp-2, hrpl-1, hsp-3, hsp-4, idh-1, idh-2, jmjd-2, K03B8.6, kqt-3, lad-2, laf-1, lat-1, lbp-5, lbp-6, lbp-7, lbp-8, lec-7, lec-8, let-23, let-363,
let-413, let-526, let-60, lgg-2, lgl-1, lig-4, lin-28, lin-45, mec-10, mec-4, mec-7, mek-2, mes-2, met-1, met-2, metr-1, mpk-1, mre-11, mtp-18, mtrr-1, ncam-1, ncl-1, ndk-1, ndrr-1, ndrr-2,
ned-8, nex-3, nfm-1, nhr-67, npr-8, ntr-1, ntr-2, num-1, pcm-1, pcn-1, pgp-1, pgp-12, pgp-14, pgp-2, pgp-3, pgp-4, pgp-5, pgp-6, pgp-7, pgp-8, pgp-9, pha-4, pkc-2, pkc-3, plr-1,
pole-1, prmt-5, pros-1, ptc-1, ptc-3, pvf-1, qns-1, rbr-2, rme-2, rpl-35A, rpl-5, rtel-1, scc-1, scd-2, sdha-1, sdha-2, sek-1, set-16, shc-1, shw-1, shw-3, sma-4, snfc-5, snr-6, sphk-1,
spr-2, srp-2, srp-6, srp-7, srp-8, sta-1, swsn-3, swsn-9, T19C3.5, T24D5.4, tbb-1, tbb-2, tbb-4, tes-1, toe-1, top-2, tra-1, trt-1, unc-104, unc-43, unc-57, unc-8, usp-3, usp-33, usp-50,
vbh-1, ver-1, ver-3, ver-4, vps-26, vps-35, W07B8.4, wdr-62, wts-1, xnp-1, xpd-1, xpg-1, Y110A7A.9, Y45G12C.3, zig-4, zmp-5, zmp-6, ztf-14, zyg-8

Identifier: DOID:3620
Synonyms: CNS neoplasm; malignant neoplasm of central nervous system; malignant tumor of CNS
Parent terms: is a nervous system cancer; is a Central Nervous System Neoplasms
Child terms with annotated genes: brain cancer (292); cranial nerve malignant neoplasm (1); meningioma (9)
